GO term: division septum
Species: Aspergillus nidulans FGSC A4
Database: Gene Ontology annotations
Description: A cell septum which forms as part of the division site and functions in the compartmentalization of a cell into two daughter cells at division. A division septum spans a cell and does not allow exchange of organelles or cytoplasm between compartments.
Identifier: GO:0000935
Synonyms: complete septum
Parent terms: is a cell septum; part of cell division site
Aspect: cellular component
Evidence codes: IBA biological aspect of ancestor; IDA direct assay; IEA electronic annotation

Genes annotated directly (4):
- ANIA_02447 (protein artE): is active in, IBA
- ANIA_05592 (Rho family guanine nucleotide exchange factor CDC24): is active in, IBA
- ANIA_05677 (GTPase-activating protein RGD2): is active in, IBA
- ANIA_10061 (exocyst complex component Sec10 family protein): located in, IDA PMID:24951440

Genes annotated directly: is active in, IEA (4):
- ANIA_04189 (putative mitogen-activated protein kinase kinase mkkA)
- ANIA_07576 (GTPase-activating protein LRG1)
- capA (adenylate cyclase-binding protein)
- rhoC
